proton-transporting two-sector ATPase complex, proton-transporting domain
Dictyostelium discoideum, Gene Ontology annotations

A protein complex that forms part of a proton-transporting two-sector ATPase complex and carries out proton transport across a membrane. The proton-transporting domain (F0, V0, or A0) includes integral and peripheral membrane proteins.

Identifier: GO:0033177
Parent terms: is a membrane protein complex; part of proton-transporting two-sector ATPase complex
Child terms with annotated genes: proton-transporting V-type ATPase, V0 domain (5)
Aspect: cellular component
Evidence codes: IEA electronic annotation

Genes annotated directly (3):
- atp9: part of, IEA
- DDB_G0274141 (hypothetical protein): part of, IEA
- vatP (vacuolar ATPase proteolipid subunit): part of, IEA

Further genes annotated to more specific terms (3):
vatM, vatD-2, vatD-1
